Organism: Homo sapiens
Source: LncTarD

Positively regulated targets (1):
- STAT3 (signal transducer and activator of transcription 3): Hepatocellular carcinoma, cell proliferation(+); PMID 30391438

Regulator (lncRNA or gene): ARSR
